cerebroside-sulfatase activity
Homo sapiens, Gene Ontology annotations

Catalysis of the reaction: a cerebroside 3-sulfate + H2O = a cerebroside + sulfate.

Identifier: GO:0004098
Synonyms: cerebroside-sulphatase activity
Parent terms: is a sulfuric ester hydrolase activity
Aspect: molecular function
Evidence codes: EXP inferred from experiment; IDA direct assay; IEA electronic annotation

Genes annotated directly (1):
- ARSA (arylsulfatase A): enables, EXP PMID:10751093; IDA (has input galactosylceramide sulfate(1-); has output sulfate; has output N-acyl-beta-D-galactosylsphingosine) PMID:24294900; IEA
